Organism: Homo sapiens
Source: Human Phenotype Ontology gene annotations

Genes with this phenotype in their diseases (1):
- TBC1D24 (TBC1 domain family member 24): Rolandic epilepsy-paroxysmal exercise-induced dystonia-writer's cramp syndrome (ORPHA:163727, frequent)

Phenotype: EEG with parietal sharp waves
EEG with sharp waves in the parietal region, i.e., sharp transient waves of a duration between 80 and 200 msec.
Identifier: HP:0011295
Parent terms: is a EEG with focal sharp waves; is a EEG with parietal epileptiform discharges
